# response to amine

Organism: Rattus norvegicus
Source: Gene Ontology annotations
Aspect: biological process
Evidence codes: IEA electronic annotation; IEP expression pattern

Any process that results in a change in state or activity of a cell or an organism (in terms of movement, secretion, enzyme production, gene expression, etc.) as a result of an amine stimulus. An amine is a compound formally derived from ammonia by replacing one, two or three hydrogen atoms by hydrocarbyl groups.

Genes annotated directly (25):
- Itga2 (integrin subunit alpha 2): involved in, IEP PMID:9252524
- Hnmt (histamine N-methyltransferase): involved in, IEP PMID:3952132
- Urod (uroporphyrinogen decarboxylase): involved in, IEP PMID:10365252
- Grin2a (glutamate ionotropic receptor NMDA type subunit 2A): involved in, IEP PMID:19918184; IEA
- Pdxkl1 (pyridoxal kinase like 1): involved in, IEP PMID:17115225
- Kcnc2 (potassium voltage-gated channel subfamily C member 2): involved in, IEP PMID:18775767
- Grin1 (glutamate ionotropic receptor NMDA type subunit 1): involved in, IEP PMID:19918184; IEA
- Cad (carbamoyl-phosphate synthetase 2, aspartate transcarbamylase, and dihydroorotase): involved in, IEP PMID:2864015
- Sphk1 (sphingosine kinase 1): involved in, IEP PMID:17164439
- Nme1 (NME/NM23 nucleoside diphosphate kinase 1): involved in, IEP PMID:19639176
- Rrm2b (ribonucleotide reductase regulatory TP53 inducible subunit M2B): involved in, IEP PMID:14587038
- Arg2 (arginase 2): involved in, IEP PMID:16168957
- Adamts13 (ADAM metallopeptidase with thrombospondin type 1 motif, 13): involved in, IEP PMID:17383642
- Asl (argininosuccinate lyase): involved in, IEP PMID:16168957
- Pdxk (pyridoxal kinase): involved in, IEP PMID:17115225
- Grin2b (glutamate ionotropic receptor NMDA type subunit 2B): involved in, IEP PMID:19918184
- Cdk1 (cyclin-dependent kinase 1): involved in, IEP PMID:16155410
- Ctsb (cathepsin B): involved in, IEP PMID:17371271
- Cps1 (carbamoyl-phosphate synthase 1): involved in, IEP PMID:2864015
- Adipor2 (adiponectin receptor 2): involved in, IEP PMID:17696487
- Myd88 (MYD88, innate immune signal transduction adaptor): involved in, IEP PMID:31068809
- Mapk9 (mitogen-activated protein kinase 9): involved in, IEP PMID:18081878
- Kcnc1 (potassium voltage-gated channel subfamily C member 1): involved in, IEP PMID:18775767
- Arg1 (arginase 1): involved in, IEP PMID:16459053
- Ass1 (argininosuccinate synthase 1): involved in, IEP PMID:16168957

Further genes annotated to more specific terms (82):
Drd1, Oxt, Dbh, Drd3, Hmbs, Calm2, Gria2, Gabra1, Cd4, Atp1a3, Calm1, Gsk3b, Rasgrf1, Suv39h1, Slc6a1, Ppp3cb, Cnr2, Pitx3, Dcc, Cxcl2, Ptpn5, Dpysl2, Snx27, Ppp3ca, Hdac1,
Edn1, Slc18a2, Sigmar1, Slc1a1, Icam1, Rgs2, Il1b, Ppp1r1b, Rgs17, Egr1, Pde1b, Th, Sod1, Itgam, Fosb, Htr2b, Mb, Ranbp2, Rgs9, Hprt1, Nr4a1, Cd8a, Adra1b, Rgs20, Hspa5,
Hdac6, Comt, Ednra, Ppp1r9b, Drd5, Rgs7, Il6, Oxtr, Asic1, Grm5, Ppp1r15a, Nr4a2, Gria1, Hdac2, Ddit3, Gad1, Tnf, Uros, Rps6kb1, Adora2a, Cxcl1, AABR07013776.1, Drd2, Nts, Calm3,
Trdmt1, Drd4, Hdac9, Rgs8, Rgs10, Rgs4, Gnal

Identifier: GO:0014075
Synonyms: response to amine stimulus
Parent terms: is a response to nitrogen compound
Child terms with annotated genes: response to amphetamine (67); cellular response to amine stimulus (7); response to methamphetamine hydrochloride (13)
